Transient receptor potential cation channel V3 (TRPV3)
Therapeutic Target Database, clinical trial target

Gene: TRPV3
Synonyms: Vanilloid receptor-like 3; VRL-3; TrpV3
Class: Transient receptor potential catioin channel
Function: Putative receptor-activated non-selective calcium permeant cation channel. It is activated by innocuous (warm) temperatures and shows an increased response at noxious temperatures greater than 39 degrees Celsius. Activation exhibits an outward rectification. May associate with TRPV1 and may modulate its activity. Is a negative regulator of hair growth and cycling: TRPV3-coupled signaling suppresses keratinocyte proliferation in hair follicles and induces apoptosis and premature hair follicle regression (catagen).

Drugs by highest clinical status
Phase 2: SAR292833 (modulator)
Investigative: diphenyltetrahydrofuran (blocker (channel blocker)); carveol (activator); dihydrocarveol (activator); tetrahydrocannabivarin (activator); 6-tert-butyl-m-cresol (activator); EDP-18 (agonist); incensole acetate (activator); borneol (activator); citral (activator); aspirin-triggered resolvin D1 (blocker (channel blocker)); carvacrol (activator); cinnamaldehyde (activator); diphenylboronic anhydride (activator); 2-APB (activator)
